Organism: Homo sapiens
Source: DGIdb

Targets (6):
- CYP2D6 (cytochrome P450 family 2 subfamily D member 6 (gene/pseudogene)): DTC
- CYP2C9 (cytochrome P450 family 2 subfamily C member 9): DTC
- HSD17B10 (hydroxysteroid 17-beta dehydrogenase 10): DTC
- CYP2C19 (cytochrome P450 family 2 subfamily C member 19): DTC
- TSHR (thyroid stimulating hormone receptor): DTC
- CYP3A4 (cytochrome P450 family 3 subfamily A member 4): DTC

Compound: KARANJIN
